positive regulation of cell adhesion mediated by integrin (GO:0033630)
Rattus norvegicus, miEAA, GO Annotations indirect mature

microRNAs (2):
- rno-miR-200a-3p
- rno-miR-542-3p
